large intestine (part 2 of 2)
Mus musculus, Alliance of Genome Resources curated wild-type expression

Identifier: EMAPA:19252
Parent terms: part of intestine
Child terms with annotated genes: rectum (426); colon (1201); cecum (859); large intestine crypt of lieberkuhn (12); large intestine epithelium (78); large intestine wall (95); large intestine mesenchyme (14)
Aspect: anatomical structure
Further genes annotated only to more specific terms: 1405

Genes expressed here, continued:
- Zfp60: (TS28, knock-in reporter) PMID:24194600
- Ssu2: (TS28, RT-PCR) PMID:27680507
- Fras1: (TS28, RT-PCR) PMID:17462874
- Adcy4: (TS28, RT-PCR)
- Lrch1: (TS28, knock-in reporter) PMID:24194600
- Cyp2w1: (TS21, RT-PCR) PMID:25844926
- Fgf7: (TS28, knock-in reporter) PMID:24194600
- Slc6a9: (TS28, RT-PCR)
- Tmem129: (TS28, knock-in reporter) PMID:24194600
- Macir: (TS28, knock-in reporter) PMID:24194600
- Slc35h1: (TS28, knock-in reporter) PMID:24194600
- Pfdn6: (TS28, knock-in reporter) PMID:24194600
- Fbxl20 (F-box and leucine-rich repeat protein 20): (TS28, knock-in reporter) PMID:24194600
- Aqp1: (TS28, knock-in reporter) PMID:24194600
- Trim3: (TS28, knock-in reporter) PMID:24194600
- Aph1a: (TS28, knock-in reporter) PMID:24194600
- Cxcl2: (TS26, RT-PCR) PMID:35493520; (TS27, RT-PCR) PMID:35493520
- Lta4h: (TS28, knock-in reporter) PMID:24194600
- Rer1: (TS28, knock-in reporter) PMID:24194600
- Foxp1: (TS28, knock-in reporter) PMID:24194600
- Clvs1 (clavesin 1): (TS28, knock-in reporter) PMID:24194600
- Skil: (TS28, RNase protection) PMID:8834472
- Atp5po: (TS28, knock-in reporter) PMID:24194600
- Tmprss13: (TS28, RT-PCR)
- Srp9: (TS28, knock-in reporter) PMID:24194600
- Cacng3: (TS28, RT-PCR)
- Masp1: (TS28, knock-in reporter) PMID:24194600
- Csk: (TS28, knock-in reporter) PMID:24194600
- Twsg1: (TS28, RT-PCR)
- Rap2b: (TS28, knock-in reporter) PMID:24194600
- Camk1 (calcium/calmodulin-dependent protein kinase I): (TS28, knock-in reporter) PMID:24194600
- Hcrtr1: (TS28, RT-PCR)
- Ska2: (TS28, knock-in reporter) PMID:24194600
- Wdr19: (TS28, northern) PMID:12906858
- Adamts5: (TS28, RT-PCR)
- Plpp3: (TS28, knock-in reporter) PMID:24194600
- Col18a1: (TS28, knock-in reporter) PMID:24194600
- Jak1: (TS26, RT-PCR) PMID:35493520; (TS27, RT-PCR) PMID:35493520
- Gdnf: (TS20, RT-PCR) PMID:17131407
- Bag3: (TS28, knock-in reporter) PMID:24194600
- Lama5 (laminin, alpha 5): (TS28, knock-in reporter) PMID:24194600
- Tent4a: (TS28, knock-in reporter) PMID:24194600
- Tatdn2 (TatD DNase domain containing 2): (TS28, knock-in reporter) PMID:24194600
- Klf7: (TS28, knock-in reporter) PMID:24194600
- Prpf6: (TS28, knock-in reporter) PMID:24194600
- Gfod2: (TS28, knock-in reporter) PMID:24194600
- Rbm34: (TS28, knock-in reporter) PMID:24194600
- Ptms: (TS28, knock-in reporter) PMID:24194600
- Prkab1: (TS28, knock-in reporter) PMID:24194600
- Scn9a: (TS28, RT-PCR)
- Sema6a: (TS28, knock-in reporter) PMID:24194600
- Atg3: (TS28, knock-in reporter) PMID:24194600
- Kcnq2: (TS28, RT-PCR)
- Ddrgk1: (TS28, knock-in reporter) PMID:24194600
- Mrgpre: (TS28, knock-in reporter) PMID:24194600
- Tgif1: (TS27, RT-PCR) PMID:15749073; (TS28, RT-PCR) PMID:15749073; 1 more
- Dhx30: (TS28, knock-in reporter) PMID:24194600
- Rabac1: (TS28, knock-in reporter) PMID:24194600
- Pde11a: (TS28, immunohistochemistry) PMID:33127481
- Isx: (TS28, knock-in reporter) PMID:18093975; (TS27, knock-in reporter) PMID:18093975; 1 more
- Pip4k2c: (TS28, knock-in reporter) PMID:24194600
- Avpr1a (arginine vasopressin receptor 1A): (TS28, RT-PCR)
- Nedd4 (neural precursor cell expressed, developmentally down-regulated 4): (TS28, knock-in reporter) PMID:24194600
- Ndufv1: (TS28, knock-in reporter) PMID:24194600
- Cab39l: (TS28, knock-in reporter) PMID:24194600
- Ikzf3: (TS28, knock-in reporter) PMID:24194600
- Ppip5k2: (TS28, knock-in reporter) PMID:24194600
- Ogn: (TS28, knock-in reporter) PMID:24194600
- Gna11: (TS28, knock-in reporter) PMID:24194600
- Palb2: (TS28, knock-in reporter) PMID:24194600
- Zfp36l2 (zinc finger protein 36, C3H type-like 2): (TS28, northern) PMID:19633199
- Pom121: (TS28, knock-in reporter) PMID:24194600
- Pptc7: (TS28, knock-in reporter) PMID:24194600
- Mos: (TS28, knock-in reporter) PMID:24194600
- Adam23 (a disintegrin and metallopeptidase domain 23): (TS28, knock-in reporter) PMID:24194600
- Gsk3b: (TS28, RT-PCR)
- Tnip1: (TS28, knock-in reporter) PMID:24194600
- Bmp4: (TS28, knock-in reporter) PMID:24194600
- Abca3 (ATP-binding cassette, sub-family A member 3): (TS28, knock-in reporter) PMID:24194600; (TS28, RT-PCR) PMID:16982851
- Nfkb1 (nuclear factor of kappa light polypeptide gene enhancer in B cells 1, p105): (TS26, RT-PCR) PMID:35493520; (TS27, RT-PCR) PMID:35493520
- Psg17 (pregnancy specific beta-1-glycoprotein 17): (TS28, RT-PCR) PMID:8618851
- Llgl2: (TS28, knock-in reporter) PMID:24194600
- Pes1: (TS28, knock-in reporter) PMID:24194600
- Pibf1: (TS28, knock-in reporter) PMID:24194600
- Ethe1 (ethylmalonic encephalopathy 1): (TS28, knock-in reporter) PMID:24194600
- Blm: (TS28, northern) PMID:9808625
- Bcl3: (TS28, knock-in reporter) PMID:24194600
- Impa2: (TS28, western) PMID:23205734
- Spink1: (TS25, RNA in situ) PMID:18386042
- C1qtnf2 (C1q and tumor necrosis factor related protein 2): (TS28, knock-in reporter) PMID:24194600
- Arhgef12: (TS22, immunohistochemistry) PMID:14513355
- Gabpb1 (GA repeat binding protein, beta 1): (TS28, RT-PCR) PMID:15656975; (TS28, northern) PMID:15656975
- B3galnt1: (TS28, RT-PCR)
- Cib1: (TS28, knock-in reporter) PMID:24194600
- Meis1: (TS28, knock-in reporter) PMID:24194600
- Eif1ad: (TS28, knock-in reporter) PMID:24194600
- Sdc4: (TS28, knock-in reporter) PMID:24194600
- Ube2b: (TS28, knock-in reporter) PMID:24194600
- Snapc1: (TS28, knock-in reporter) PMID:24194600
- Ihh: (TS20, RT-PCR) PMID:17131407
- Aptx: (TS28, knock-in reporter) PMID:24194600
- Dnase1l2: (TS28, knock-in reporter) PMID:24194600
- Gpr6: (TS28, RT-PCR)
- Mapk14: (TS27, western) PMID:35493520; (TS26, western) PMID:35493520
- Ifng: (TS27, RT-PCR) PMID:35493520; (TS26, RT-PCR) PMID:35493520
- Dbn1: (TS28, knock-in reporter) PMID:24194600
- D1Pas1: (TS28, knock-in reporter) PMID:24194600
- Zfp689 (zinc finger protein 689): (TS28, knock-in reporter) PMID:24194600
- Toe1: (TS28, knock-in reporter) PMID:24194600
- Adgre1: (TS26, RT-PCR) PMID:35493520; (TS27, RT-PCR) PMID:35493520
- Tafa1: (TS28, knock-in reporter) PMID:24194600
- Naxe: (TS28, knock-in reporter) PMID:24194600
- Stk16: (TS28, knock-in reporter) PMID:24194600
- Arpc5l: (TS28, knock-in reporter) PMID:24194600
- 4930563E22Rik: (TS28, knock-in reporter) PMID:24194600
- Araf: (TS28, northern) PMID:1690378
- Arf1: (TS28, knock-in reporter) PMID:24194600
- Ints12: (TS28, knock-in reporter) PMID:24194600
- Lats2: (TS28, RT-PCR)
- Tnpo2: (TS28, knock-in reporter) PMID:24194600
- Sema6c: (TS28, RT-PCR)
- Slc6a11: (TS28, RT-PCR)
- Gpr22: (TS28, knock-in reporter) PMID:24194600
- Epb41: (TS28, knock-in reporter) PMID:24194600
- Adcy7: (TS28, RT-PCR)
- Marveld2: (TS28, knock-in reporter) PMID:24194600
- Mrpl22: (TS28, knock-in reporter) PMID:24194600
- Ovch2 (ovochymase 2): (TS28, knock-in reporter) PMID:24194600
- Akr1b8: (TS28, knock-in reporter) PMID:24194600
- Arf6: (TS28, western) PMID:21069828
- Acvr1c (activin A receptor, type IC): (TS28, knock-in reporter) PMID:24194600
- Lpcat2b: (TS28, knock-in reporter) PMID:24194600
- Fmnl3: (TS28, knock-in reporter) PMID:24194600
- Cpn1: (TS28, knock-in reporter) PMID:24194600
- Rev3l: (TS28, knock-in reporter) PMID:24194600
- Rgma: (TS27, RT-PCR) PMID:16032658; (TS28, RT-PCR) PMID:16032658
- Ermp1: (TS28, knock-in reporter) PMID:24194600
- Pkn1: (TS28, knock-in reporter) PMID:24194600
- Rgs4 (regulator of G-protein signaling 4): (TS28, RT-PCR)
- Il1b: (TS26, RT-PCR) PMID:35493520; (TS27, RT-PCR) PMID:35493520
- Tmod2: (TS28, knock-in reporter) PMID:24194600
- Irf1: (TS26, western) PMID:35493520; (TS27, western) PMID:35493520; 2 more
- Ngfr: (TS19, immunohistochemistry) PMID:11819188; (TS28, knock-in reporter) PMID:24194600
- Gm11545: (TS28, RT-PCR) PMID:31322925
- Npm3: (TS28, knock-in reporter) PMID:24194600
- Cnbp: (TS28, knock-in reporter) PMID:24194600
- Pdgfra: (TS28, RT-PCR) PMID:30654933
- Synrg: (TS28, knock-in reporter) PMID:24194600
- Heyl (hairy/enhancer-of-split related with YRPW motif-like): (TS28, knock-in reporter) PMID:24194600
- Rab27b: (TS28, knock-in reporter) PMID:24194600
- Stox2 (storkhead box 2): (TS28, knock-in reporter) PMID:24194600
- Aldh1a3: (TS28, knock-in reporter) PMID:24194600
- Grk5: (TS28, RT-PCR)
- Atp2a2: (TS28, knock-in reporter) PMID:24194600
- Fdxacb1: (TS28, knock-in reporter) PMID:24194600
- Kifc3: (TS28, knock-in reporter) PMID:24194600
- Pank3: (TS28, knock-in reporter) PMID:24194600
- Frem2: (TS28, RT-PCR) PMID:17462874
- Igha (immunoglobulin heavy constant alpha): (TS27, RT-PCR) PMID:35493520; (TS26, RT-PCR) PMID:35493520
- Ros1: (TS28, RNase protection) PMID:1638975
- Slc9a6: (TS28, RT-PCR)
- Atp8a1: (TS28, RT-PCR)
- Ppfibp2 (PTPRF interacting protein, binding protein 2 (liprin beta 2)): (TS28, northern) PMID:9199242; (TS28, RT-PCR) PMID:9199242
- Nup37: (TS28, knock-in reporter) PMID:24194600
- Rab3ip: (TS28, knock-in reporter) PMID:24194600
- Nsun5 (NOL1/NOP2/Sun domain family, member 5): (TS28, knock-in reporter) PMID:24194600
- Steap3: (TS28, knock-in reporter) PMID:24194600
- Insl5: (TS28, RT-PCR)
- Borcs6: (TS28, knock-in reporter) PMID:24194600
- Wdr12: (TS28, knock-in reporter) PMID:24194600
- Gabra3: (TS28, RT-PCR)
- Myorg: (TS28, knock-in reporter) PMID:24194600
- Coq2: (TS28, knock-in reporter) PMID:24194600
- Tmem26: (TS28, RT-PCR) PMID:21980401
- Tomm6: (TS28, knock-in reporter) PMID:24194600
- Ppm1f: (TS28, RT-PCR)
- A4galt: (TS28, knock-in reporter) PMID:24194600
- Bola1: (TS28, knock-in reporter) PMID:24194600
- Cers5: (TS28, knock-in reporter) PMID:24194600
- Ncald: (TS28, knock-in reporter) PMID:24194600
- Stat6: (TS27, western) PMID:35493520; (TS27, RT-PCR) PMID:35493520; 2 more
- Gpr156: (TS28, knock-in reporter) PMID:24194600
- Nfat5: (TS28, knock-in reporter) PMID:24194600
- Hbq1a: (TS28, knock-in reporter) PMID:24194600
- Mapk15: (TS28, knock-in reporter) PMID:24194600
- Rnmt: (TS28, knock-in reporter) PMID:24194600
- Myh1 (myosin, heavy polypeptide 1, skeletal muscle, adult): (TS28, knock-in reporter) PMID:24194600
- Kifbp: (TS22, RNA in situ) PMID:29192291
- Pts: (TS28, knock-in reporter) PMID:24194600
- Foxl1: (TS28, RNase protection) PMID:7689224
- Ptpro: (TS28, RT-PCR)
- Asf1a (anti-silencing function 1A histone chaperone): (TS28, knock-in reporter) PMID:24194600
- Atrip: (TS28, knock-in reporter) PMID:24194600
- Slc75a1: (TS28, knock-in reporter) PMID:24194600
- Cldn13: (TS28, knock-in reporter) PMID:24194600
- Zfp346 (zinc finger protein 346): (TS28, knock-in reporter) PMID:24194600
- Tnfrsf1a: (TS28, knock-in reporter) PMID:24194600
- St14: (TS28, RT-PCR) PMID:20152175
- Eif4h: (TS28, knock-in reporter) PMID:24194600
- Zeb2: (TS20, RT-PCR) PMID:17131407
- Pink1: (TS28, knock-in reporter) PMID:24194600
- Fzd1: (TS28, RT-PCR)
- Hsf2: (TS28, knock-in reporter) PMID:24194600
- Usp14 (ubiquitin specific peptidase 14): (TS28, knock-in reporter) PMID:24194600
- Axl: (TS28, RT-PCR)
- Tmx2: (TS28, knock-in reporter) PMID:24194600
- Dnaja4: (TS28, knock-in reporter) PMID:24194600
- Gsc: (TS28, RT-PCR) PMID:9598346
- Ksr1: (TS28, RT-PCR) PMID:12133899
- Mat2a: (TS28, knock-in reporter) PMID:24194600
- Prdm4: (TS28, knock-in reporter) PMID:24194600
- Aldh1a1: (TS28, western) PMID:10570467
- Smurf1 (SMAD specific E3 ubiquitin protein ligase 1): (TS28, knock-in reporter) PMID:24194600
- Rab4a: (TS28, knock-in reporter) PMID:24194600
- Bex3: (TS28, RT-PCR) PMID:25143383
- Tiprl: (TS28, knock-in reporter) PMID:24194600
- Kif5a: (TS28, knock-in reporter) PMID:24194600
- Bex2: (TS28, RT-PCR) PMID:25143383
- Thbs4: (TS28, RT-PCR)
- Agpat1: (TS28, knock-in reporter) PMID:24194600
- Lima1: (TS28, knock-in reporter) PMID:24194600
- Aurkb (aurora kinase B): (TS28, RT-PCR) PMID:8647446
- Htr1f (5-hydroxytryptamine (serotonin) receptor 1F): (TS28, RT-PCR)
- Stard10: (TS28, knock-in reporter) PMID:24194600
- Arid3a: (TS28, knock-in reporter) PMID:24194600
- Capn5: (TS28, RT-PCR)
- L1cam: (TS20, RT-PCR) PMID:17131407
- Ikzf5: (TS28, knock-in reporter) PMID:24194600
- Tgm3: (TS28, knock-in reporter) PMID:24194600
- Grm7: (TS28, RT-PCR)
- Flnb: (TS28, knock-in reporter) PMID:24194600
- Gnao1: (TS28, knock-in reporter) PMID:24194600
- Ppp1r26: (TS28, knock-in reporter) PMID:24194600
- Psmd5: (TS28, knock-in reporter) PMID:24194600
- Daam2: (TS28, knock-in reporter) PMID:24194600
- 2010110K18Rik: (TS28, RT-PCR) PMID:34861058
- Oxtr: (TS28, knock-in reporter) PMID:24194600
- Chrna7: (TS28, knock-in reporter) PMID:24194600
- Pkdcc: (TS28, northern) PMID:19097194
- Nop10: (TS28, knock-in reporter) PMID:24194600
- Rassf10: (TS23, RT-PCR) PMID:32047266
- Ddx39a: (TS28, knock-in reporter) PMID:24194600
- Dnajc14: (TS28, knock-in reporter) PMID:24194600
- F2rl1: (TS28, knock-in reporter) PMID:24194600; (TS28, RT-PCR) PMID:20152175
- Trit1: (TS28, knock-in reporter) PMID:24194600
- Gspt2: (TS28, knock-in reporter) PMID:24194600
- Zfp961: (TS28, knock-in reporter) PMID:24194600
- Ube2g1: (TS28, knock-in reporter) PMID:24194600
- Sort1: (TS28, knock-in reporter) PMID:24194600
- Mmp17: (TS28, RT-PCR)
- Usf3: (TS28, knock-in reporter) PMID:24194600
- Ep400: (TS28, knock-in reporter) PMID:24194600
- Ghrhr: (TS28, knock-in reporter) PMID:24194600
- Tbck (TBC1 domain containing kinase): (TS28, knock-in reporter) PMID:24194600
- Dctn2 (dynactin 2): (TS28, knock-in reporter) PMID:24194600
- Rnf13: (TS28, knock-in reporter) PMID:24194600
- Faim2 (Fas apoptotic inhibitory molecule 2): (TS28, RT-PCR)
- Foxa2: (TS28, RNase protection) PMID:8034310; (TS28, immunohistochemistry) PMID:15567715
- Odc1: (TS28, knock-in reporter) PMID:24194600
- Ifnk: (TS28, knock-in reporter) PMID:24194600
- Fam13b: (TS28, knock-in reporter) PMID:24194600
- Slc2a2: (TS28, knock-in reporter) PMID:24194600
- Boc: (TS28, knock-in reporter) PMID:24194600
- Ubxn7: (TS28, knock-in reporter) PMID:24194600
- Zbtb43: (TS28, knock-in reporter) PMID:24194600
- Rab3gap2: (TS28, knock-in reporter) PMID:24194600
- Ctdsp1: (TS28, knock-in reporter) PMID:24194600
- Aurka: (TS28, knock-in reporter) PMID:24194600
- Daam1: (TS28, knock-in reporter) PMID:24194600
- Gm20544: (TS28, RT-PCR) PMID:36134711
- Zfyve21: (TS28, knock-in reporter) PMID:24194600
- Rab34: (TS28, knock-in reporter) PMID:24194600
- Adgre4: (TS28, knock-in reporter) PMID:24194600
- Frmd4b: (TS28, knock-in reporter) PMID:24194600
- Postn: (TS28, knock-in reporter) PMID:24194600
- Isca1: (TS28, knock-in reporter) PMID:24194600
- Itga8: (TS28, knock-in reporter) PMID:24194600
- 4933427D14Rik: (TS28, knock-in reporter) PMID:24194600
- Penk: (TS28, knock-in reporter) PMID:24194600
- Cttn (cortactin): (TS28, knock-in reporter) PMID:24194600
- Itch: (TS28, knock-in reporter) PMID:24194600
- Tmem181a: (TS28, knock-in reporter) PMID:24194600
- B3gnt2: (TS28, RT-PCR)
- Lpar6: (TS28, knock-in reporter) PMID:24194600
- P2rx4: (TS28, knock-in reporter) PMID:24194600
- Ppt2: (TS28, knock-in reporter) PMID:24194600
- Dhx40: (TS28, knock-in reporter) PMID:24194600
- D030025E07Rik: (TS28, RT-PCR) PMID:34861058
- Rnf112: (TS28, knock-in reporter) PMID:24194600
- Uts2: (TS28, knock-in reporter) PMID:24194600
- Gpr137b (G protein-coupled receptor 137B): (TS28, knock-in reporter) PMID:24194600
- Ednrb: (TS20, RNA in situ) PMID:9895385; (TS22, RNA in situ) PMID:9895385; 1 more
- Ube3c: (TS28, knock-in reporter) PMID:24194600
- Pkd1: (TS28, knock-in reporter) PMID:24194600
- Pde4dip (phosphodiesterase 4D interacting protein (myomegalin)): (TS28, knock-in reporter) PMID:24194600
- Ckmt2: (TS28, RT-PCR) PMID:24587121
- Slc1a1: (TS28, knock-in reporter) PMID:24194600
- Nbl1: (TS28, RNase protection) PMID:9831647
- Ntn4: (TS28, knock-in reporter) PMID:24194600
- Clspn: (TS28, knock-in reporter) PMID:24194600
- Slc38a12: (TS28, knock-in reporter) PMID:24194600
- Dicer1: (TS28, knock-in reporter) PMID:24194600
- Spint1: (TS28, RT-PCR) PMID:20152175
- Sars1: (TS28, knock-in reporter) PMID:24194600
- Dennd2d: (TS28, knock-in reporter) PMID:24194600
- Slc1a4: (TS28, RT-PCR) PMID:15631009
- Mapk9: (TS27, western) PMID:35493520; (TS26, western) PMID:35493520
- Fcgbp: (TS28, knock-in reporter) PMID:24194600
- Mir344c: (TS28, RT-PCR) PMID:27034842
- Mtmr2: (TS28, RT-PCR)
- Fzd2 (frizzled class receptor 2): (TS26, northern) PMID:10903145
- Usp22: (TS28, knock-in reporter) PMID:24194600
- Riiad1: (TS28, knock-in reporter) PMID:24194600
- Parp8 (poly (ADP-ribose) polymerase family, member 8): (TS28, knock-in reporter) PMID:24194600
- Mmp10: (TS27, RT-PCR) PMID:35493520; (TS26, RT-PCR) PMID:35493520
- Clmn: (TS28, RT-PCR) PMID:11386753; (TS28, northern) PMID:11386753
- Mlx (MAX-like protein X): (TS28, knock-in reporter) PMID:24194600
- Eps8l2: (TS28, knock-in reporter) PMID:24194600
- Lcn2: (TS28, knock-in reporter) PMID:24194600
- Cbln3: (TS28, knock-in reporter) PMID:24194600
- Pmepa1: (TS28, knock-in reporter) PMID:24194600
- Commd9: (TS28, knock-in reporter) PMID:24194600
- Ankrd54: (TS28, northern) PMID:19064729
- Ginm1: (TS28, knock-in reporter) PMID:24194600
- Slc43a3: (TS28, knock-in reporter) PMID:24194600
- Lrp1: (TS28, knock-in reporter) PMID:24194600
- Nr1d1: (TS28, knock-in reporter) PMID:24194600
- Pola2: (TS28, knock-in reporter) PMID:24194600
- Nsd3 (nuclear receptor binding SET domain protein 3): (TS28, knock-in reporter) PMID:24194600
- Tyw1: (TS28, knock-in reporter) PMID:24194600
- Bex4: (TS28, RT-PCR) PMID:25143383
- Vegfb (vascular endothelial growth factor B): (TS28, knock-in reporter) PMID:24194600
- Rcc2: (TS28, knock-in reporter) PMID:24194600
- Pygo2: (TS20, RNA in situ) PMID:15234002
- Rln3: (TS28, knock-in reporter) PMID:24194600
- Ppard: (TS28, RT-PCR)
- Slc7a8: (TS28, RT-PCR)
- Ppp4r2: (TS28, knock-in reporter) PMID:24194600
- Fitm2: (TS28, knock-in reporter) PMID:24194600
- Izumo1r: (TS28, knock-in reporter) PMID:24194600
- Tmprss2: (TS28, RT-PCR) PMID:20152175
- Rnf121: (TS28, knock-in reporter) PMID:24194600
- Cck: (TS28, knock-in reporter) PMID:24194600; (TS28, RT-PCR)
- Psen1: (TS28, knock-in reporter) PMID:24194600
- Tgif2: (TS27, RT-PCR) PMID:15749073; (TS26, RT-PCR) PMID:15749073; 1 more
- Nek2: (TS28, knock-in reporter) PMID:24194600
- Bex1: (TS28, RT-PCR) PMID:25143383
- Cyb5d1: (TS28, knock-in reporter) PMID:24194600
- Trpc5: (TS28, knock-in reporter) PMID:24194600
- Irf8: (TS28, knock-in reporter) PMID:24194600
- Trpm5 (transient receptor potential cation channel, subfamily M, member 5): (TS28, RT-PCR)
- Rnf183: (TS28, knock-in reporter) PMID:24194600
- Grcc10: (TS28, knock-in reporter) PMID:24194600
- Lamtor1: (TS28, northern) PMID:19177150
- Ascc2: (TS28, knock-in reporter) PMID:24194600
- Ovol1: (TS28, knock-in reporter) PMID:24194600
- Cnppd1: (TS28, knock-in reporter) PMID:24194600
- Acsm2: (TS28, knock-in reporter) PMID:24194600
- Tnf: (TS26, RT-PCR) PMID:35493520; (TS27, RT-PCR) PMID:35493520
- Dmac2l: (TS28, knock-in reporter) PMID:24194600
- Tpcn2: (TS28, RT-PCR) PMID:19557428
- Clcc1: (TS28, knock-in reporter) PMID:24194600
- Lmbr1: (TS28, RT-PCR)
- Clpx: (TS28, knock-in reporter) PMID:24194600
- Ric8b: (TS28, knock-in reporter) PMID:24194600
- Rtraf: (TS28, knock-in reporter) PMID:24194600
- Akap11: (TS28, knock-in reporter) PMID:24194600
- Spmap2: (TS28, knock-in reporter) PMID:24194600
- Cxcr2: (TS27, RT-PCR) PMID:35493520; (TS26, RT-PCR) PMID:35493520
- Rufy3: (TS28, knock-in reporter) PMID:24194600
- Cacna1c: (TS28, RT-PCR)
- Tmco6: (TS28, knock-in reporter) PMID:24194600
- Bltp1: (TS28, knock-in reporter) PMID:24194600
- Acta2: (TS26, immunohistochemistry) PMID:19100728; (TS26, immunohistochemistry) PMID:14697353
- Trib1: (TS28, knock-in reporter) PMID:24194600
- Gpr19: (TS28, RT-PCR)
- Ap4e1: (TS28, knock-in reporter) PMID:24194600
- Cct4: (TS28, knock-in reporter) PMID:24194600
- Hnf4a: (TS28, RNase protection) PMID:7873404; (TS28, RT-PCR) PMID:18803630
- Crot: (TS28, RT-PCR) PMID:28335007
- Rnaset2b (ribonuclease T2B): (TS28, knock-in reporter) PMID:24194600
- Kif1b: (TS28, knock-in reporter) PMID:24194600
- Alg2: (TS28, knock-in reporter) PMID:24194600
- Nme6: (TS28, knock-in reporter) PMID:24194600
- Faim: (TS28, RT-PCR) PMID:11483211
- Nol4l: (TS28, knock-in reporter) PMID:24194600
- Nr2f1: (TS28, knock-in reporter) PMID:24194600
- Pdzd8: (TS28, knock-in reporter) PMID:24194600
- Htr2b (5-hydroxytryptamine (serotonin) receptor 2B): (TS28, RT-PCR)
- Tcf21: (TS28, northern) PMID:9733105; (TS21, RNA in situ) PMID:17908931
- Tspan18: (TS28, knock-in reporter) PMID:24194600
- Mars2: (TS28, knock-in reporter) PMID:24194600
- Sdhaf1: (TS28, knock-in reporter) PMID:24194600
- Npsr1: (TS28, knock-in reporter) PMID:24194600
- Wbp1l: (TS28, knock-in reporter) PMID:24194600
- Cited4: (TS28, knock-in reporter) PMID:24194600
- Nras: (TS28, knock-in reporter) PMID:24194600
- Axin2: (TS28, knock-in reporter) PMID:24194600
- Dst: (TS28, knock-in reporter) PMID:24194600
- Lrrc49: (TS28, knock-in reporter) PMID:24194600
- 1700088E04Rik: (TS28, knock-in reporter) PMID:24194600
- Mfsd8: (TS28, knock-in reporter) PMID:24194600
- Klhdc2: (TS28, knock-in reporter) PMID:24194600
- Gramd1c: (TS28, knock-in reporter) PMID:24194600
- Kifc2: (TS28, knock-in reporter) PMID:24194600
- Gabarapl2: (TS28, knock-in reporter) PMID:24194600
- Gad2: (TS28, RT-PCR) PMID:25322942
- Dhx16: (TS28, knock-in reporter) PMID:24194600
- Nrtn: (TS20, RT-PCR) PMID:17131407
- Rab23: (TS28, knock-in reporter) PMID:24194600
- Itln1: (TS28, immunohistochemistry) PMID:15222482
- Arrb2: (TS28, knock-in reporter) PMID:24194600
- Carf: (TS28, knock-in reporter) PMID:24194600
- Ackr4: (TS28, RT-PCR)
- Emc8: (TS28, knock-in reporter) PMID:24194600
- Spint2: (TS28, RT-PCR) PMID:20152175
- Raf1: (TS28, RT-PCR) PMID:12133899; (TS28, northern) PMID:1690378
- Bdkrb1: (TS28, RT-PCR)
- Ryr2: (TS28, knock-in reporter) PMID:24194600
- Cox7c: (TS28, knock-in reporter) PMID:24194600
- Zfp420: (TS28, knock-in reporter) PMID:24194600
- Sesn1: (TS28, knock-in reporter) PMID:24194600
- Timm22: (TS28, knock-in reporter) PMID:24194600
- Atf3 (activating transcription factor 3): (TS28, knock-in reporter) PMID:24194600
- Pip5k1c: (TS28, knock-in reporter) PMID:24194600
- Sox10: (TS20, immunohistochemistry) PMID:29192291; (TS20, RT-PCR) PMID:17131407
- Mylip: (TS28, knock-in reporter) PMID:24194600
- Ipp: (TS28, knock-in reporter) PMID:24194600
- Jak2: (TS27, western) PMID:35493520; (TS26, western) PMID:35493520
- Tas2r138: (TS28, knock-in reporter) PMID:24194600
- Ncbp3 (nuclear cap binding subunit 3): (TS28, knock-in reporter) PMID:24194600
- H1f10: (TS28, knock-in reporter) PMID:24194600
- Cldn25: (TS28, RT-PCR) PMID:26729464
- Ptprs: (TS28, knock-in reporter) PMID:24194600
- Mapkapk2: (TS28, RT-PCR); (TS28, knock-in reporter) PMID:24194600
- Enpp5: (TS28, knock-in reporter) PMID:24194600
- Twist1: (TS28, northern) PMID:7547472; (TS28, RT-PCR) PMID:7547472
- Ric8a: (TS28, knock-in reporter) PMID:24194600
- Ak2: (TS28, RT-PCR) PMID:24587121; (TS28, western) PMID:24587121
- Hnf4g (hepatocyte nuclear factor 4, gamma): (TS28, RT-PCR) PMID:10786614
- Myo7b: (TS28, knock-in reporter) PMID:24194600
- Thsd7a: (TS28, knock-in reporter) PMID:24194600
- Efemp2: (TS28, RT-PCR)
- Enox1: (TS28, knock-in reporter) PMID:24194600
- Abi3: (TS28, knock-in reporter) PMID:24194600
- Kras (Kras proto-oncogene, GTPase): (TS28, RT-PCR) PMID:9362444; (TS27, RT-PCR) PMID:9362444
- Stat1: (TS26, western) PMID:35493520; (TS27, RT-PCR) PMID:35493520; 2 more
- Ptk7: (TS28, knock-in reporter) PMID:24194600
- Kif2c: (TS28, knock-in reporter) PMID:24194600
- Prokr1: (TS28, knock-in reporter) PMID:24194600
- Acap1: (TS28, knock-in reporter) PMID:24194600
- Gabrq: (TS28, RT-PCR)
- Ptgs2: (TS27, RT-PCR) PMID:35493520; (TS26, RT-PCR) PMID:35493520
- Atp13a2: (TS28, knock-in reporter) PMID:24194600
- Tmt1b: (TS28, knock-in reporter) PMID:24194600
- E2f2: (TS20, RT-PCR) PMID:17131407
- Dnajc7: (TS28, knock-in reporter) PMID:24194600
- Hoxa9: (TS28, northern) PMID:9524228; (TS28, RT-PCR) PMID:9524228
- Ing2: (TS28, knock-in reporter) PMID:24194600
- Phkg2: (TS28, knock-in reporter) PMID:24194600
- Cblif: (TS28, RT-PCR) PMID:34391772
- Atp6v0a4: (TS28, knock-in reporter) PMID:24194600
- Bex6: (TS28, knock-in reporter) PMID:24194600
- Adam32: (TS28, knock-in reporter) PMID:24194600
- Ddx3x: (TS28, northern) PMID:8649829
- Idh2: (TS28, knock-in reporter) PMID:24194600
- Lmbr1l: (TS28, RT-PCR)
- Zbtb4: (TS28, knock-in reporter) PMID:24194600
- Nt5c1b: (TS28, knock-in reporter) PMID:24194600
- Sfxn1 (sideroflexin 1): (TS28, knock-in reporter) PMID:24194600
- Zfp148: (TS28, RT-PCR) PMID:31455666; (TS28, knock-in reporter) PMID:24194600
- Rrp8: (TS28, knock-in reporter) PMID:24194600
- Il4 (interleukin 4): (TS27, RT-PCR) PMID:35493520; (TS26, RT-PCR) PMID:35493520
- Cdc14a: (TS28, knock-in reporter) PMID:24194600
- Igfbp7: (TS28, knock-in reporter) PMID:24194600
- Sp5: (TS28, knock-in reporter) PMID:24194600
- Ighm: (TS26, RT-PCR) PMID:35493520; (TS27, RT-PCR) PMID:35493520
- Adora1: (TS28, knock-in reporter) PMID:24194600
- Eef1akmt2: (TS28, knock-in reporter) PMID:24194600
- Fbxo11: (TS28, knock-in reporter) PMID:24194600
- Hmga1: (TS28, northern) PMID:10767541; (TS27, northern) PMID:10767541; 1 more
- Vamp8: (TS28, knock-in reporter) PMID:24194600
- Fzd10: (TS28, RT-PCR)
- Tcaim: (TS28, knock-in reporter) PMID:24194600
- Adcy3: (TS28, RT-PCR)
- Pitrm1: (TS28, RT-PCR) PMID:19877269
- Elavl1: (TS28, knock-in reporter) PMID:24194600
- Hsd17b11: (TS28, knock-in reporter) PMID:24194600
- Hbb-bh2: (TS28, knock-in reporter) PMID:24194600
- Jup: (TS28, knock-in reporter) PMID:24194600
- Ap3s2: (TS28, knock-in reporter) PMID:24194600
- Mrps18c (mitochondrial ribosomal protein S18C): (TS28, knock-in reporter) PMID:24194600
- Nme4: (TS28, western) PMID:24587121; (TS28, RT-PCR) PMID:24587121
- Heg1: (TS28, knock-in reporter) PMID:24194600
- Ap1ar: (TS28, knock-in reporter) PMID:24194600
- Paqr7: (TS28, knock-in reporter) PMID:24194600
- Ppp6r2: (TS28, knock-in reporter) PMID:24194600
- Acvrl1: (TS28, RT-PCR)
- Frem1: (TS28, RT-PCR) PMID:17462874
- Ctdspl2: (TS28, knock-in reporter) PMID:24194600
- Trim59: (TS28, knock-in reporter) PMID:24194600
- B3galt2: (TS28, RT-PCR)
- Ctnnbip1: (TS28, knock-in reporter) PMID:24194600
- Ifnar1: (TS27, northern) PMID:12584606; (TS26, northern) PMID:12584606; 1 more
- Smim11: (TS28, knock-in reporter) PMID:24194600
- Efcab14: (TS28, knock-in reporter) PMID:24194600
- Mrps25: (TS28, knock-in reporter) PMID:24194600
- Psmf1: (TS28, knock-in reporter) PMID:24194600
- Gad1: (TS28, RT-PCR) PMID:25322942
- Mettl21c: (TS28, knock-in reporter) PMID:24194600
- Jam3: (TS28, knock-in reporter) PMID:24194600
- Tlr4: (TS27, RT-PCR) PMID:35493520; (TS26, RT-PCR) PMID:35493520
- Whamm: (TS28, knock-in reporter) PMID:24194600
- Otud6b: (TS28, knock-in reporter) PMID:24194600
- Tubb3: (TS21, immunohistochemistry) PMID:23608456; (TS20, immunohistochemistry) PMID:23608456; 2 more
- Satb1: (TS28, knock-in reporter) PMID:24194600
- Stk32c: (TS28, knock-in reporter) PMID:24194600
- Mettl22: (TS28, knock-in reporter) PMID:24194600
- Lum: (TS28, knock-in reporter) PMID:24194600
- Dbr1: (TS28, knock-in reporter) PMID:24194600
- Ly6a: (TS22, immunohistochemistry) PMID:21854845
- Golga3: (TS28, knock-in reporter) PMID:24194600
- Clca1: (TS19, immunohistochemistry) PMID:35830795
- Capn7 (calpain 7): (TS28, RT-PCR)
- Nbr1: (TS28, knock-in reporter) PMID:24194600
- Fkbp6: (TS28, knock-in reporter) PMID:24194600
- R3hcc1l: (TS28, knock-in reporter) PMID:24194600
- Atr: (TS28, knock-in reporter) PMID:24194600
- Cdc42: (TS28, knock-in reporter) PMID:24194600
- Adipor2: (TS28, knock-in reporter) PMID:24194600; (TS28, RT-PCR)
- Rasa3: (TS28, knock-in reporter) PMID:24194600
- Limch1: (TS28, knock-in reporter) PMID:24194600
- Otud4: (TS28, knock-in reporter) PMID:24194600
- Ppp2cb: (TS28, knock-in reporter) PMID:24194600
- Apln: (TS28, knock-in reporter) PMID:24194600
- Clec2i: (TS28, knock-in reporter) PMID:24194600
- Rfx7: (TS28, knock-in reporter) PMID:24194600
- Bloc1s2: (TS28, knock-in reporter) PMID:24194600
- Pbx3: (TS28, knock-in reporter) PMID:24194600
- Igfl3: (TS28, knock-in reporter) PMID:24194600
- Parg: (TS28, knock-in reporter) PMID:24194600
